# actin-mediated cell contraction

Organism: Rattus norvegicus
Source: Gene Ontology annotations
Aspect: biological process
Evidence codes: ISO sequence orthology; ISS sequence or structural similarity

The actin filament-based process in which cytoplasmic actin filaments slide past one another resulting in contraction of all or part of the cell body.

Genes annotated directly (3):
- Emp2 (epithelial membrane protein 2): involved in, ISS; ISO
- Pdpn (podoplanin): involved in, ISS; ISO
- Parva (parvin, alpha): involved in, ISS; ISO

Further genes annotated to more specific terms (64):
- Abcc9 (ATP binding cassette subfamily C member 9)
- Actc1 (actin, alpha, cardiac muscle 1)
- Ank2 (ankyrin 2)
- C16h10orf71 (similar to human chromosome 10 open reading frame 71)
- Cacna1c (calcium voltage-gated channel subunit alpha1 C)
- Cacna1d (calcium voltage-gated channel subunit alpha1 D)
- Cacna1g (calcium voltage-gated channel subunit alpha1 G)
- Cacna2d1 (calcium voltage-gated channel auxiliary subunit alpha2delta 1)
- Cacnb2 (calcium voltage-gated channel auxiliary subunit beta 2)
- Camk2d (calcium/calmodulin-dependent protein kinase II delta)
- Cav3 (caveolin 3)
- Ccdc88c (coiled-coil and HOOK domain protein 88C)
- Dlg1 (discs large MAGUK scaffold protein 1)
- Epb41l5 (erythrocyte membrane protein band 4.1 like 5)
- Epdr1 (ependymin related 1)
- Frmd6 (FERM domain containing 6)
- Gja5 (gap junction protein, alpha 5)
- Gpd1l (glycerol-3-phosphate dehydrogenase 1 like)
- Gsn (gelsolin)
- Ikzf2 (IKAROS family zinc finger 2)
- Kcna5 (potassium voltage-gated channel subfamily A member 5)
- Kcnd3 (potassium voltage-gated channel subfamily D member 3)
- Kcne1 (potassium voltage-gated channel subfamily E regulatory subunit 1)
- Kcne2 (potassium voltage-gated channel subfamily E regulatory subunit 2)
- Kcne3 (potassium voltage-gated channel subfamily E regulatory subunit 3)
- Kcne4 (potassium voltage-gated channel subfamily E regulatory subunit 4)
- Kcne5 (potassium voltage-gated channel subfamily E regulatory subunit 5)
- Kcnh2 (potassium voltage-gated channel subfamily H member 2)
- Kcnj2 (potassium inwardly-rectifying channel, subfamily J, member 2)
- Kcnj5 (potassium inwardly-rectifying channel, subfamily J, member 5)
- Kcnj8 (potassium inwardly-rectifying channel, subfamily J, member 8)
- Kcnn2 (potassium calcium-activated channel subfamily N member 2)
- Kcnq1 (potassium voltage-gated channel subfamily Q member 1)
- Limch1 (LIM and calponin homology domains 1)
- LOC102551071 (myosin light polypeptide 6-like)
- Luzp1 (leucine zipper protein 1)
- Myh6 (myosin heavy chain 6)
- Myh7 (myosin heavy chain 7)
- Myh8 (myosin heavy chain 8)
- Myh9 (myosin, heavy chain 9)
- Myl6 (myosin light chain 6)
- Myl6l2 (myosin light chain 6 like 2)
- Nup155 (nucleoporin 155)
- Pard3 (par-3 family cell polarity regulator)
- Pik3ca (phosphatidylinositol-4,5-bisphosphate 3-kinase, catalytic subunit alpha)
- Pkp2 (plakophilin 2)
- Qki (QKI, KH domain containing RNA binding)
- Rock1 (Rho-associated coiled-coil containing protein kinase 1)
- Ryr2 (ryanodine receptor 2)
- Scn1a (sodium voltage-gated channel alpha subunit 1)
- Scn1b (sodium voltage-gated channel beta subunit 1)
- Scn2b (sodium voltage-gated channel beta subunit 2)
- Scn3b (sodium voltage-gated channel beta subunit 3)
- Scn4b (sodium voltage-gated channel beta subunit 4)
- Scn5a (sodium voltage-gated channel alpha subunit 5)
- Sgcd (sarcoglycan, delta)
- Shtn1 (shootin 1)
- Slc9a1 (solute carrier family 9 member A1)
- Snta1 (syntrophin, alpha 1)
- Tnnc1 (troponin C1, slow skeletal and cardiac type)
- Tnnt2 (troponin T2, cardiac type)
- Tpm1 (tropomyosin 1)
- Uty (ubiquitously transcribed tetratricopeptide repeat containing, Y-linked)
- Vil1 (villin 1)

Identifier: GO:0070252
Parent terms: is a actin filament-based movement
Child terms with annotated genes: apical constriction (6); actin-myosin filament sliding (9); cytoplasmic actin-based contraction involved in cell motility (6); cardiac muscle cell contraction (42); cochlear outer hair cell electromotile response (1); myofibroblast contraction (2)
